Gene list: TRRAP/TIP60 in Chromatin Remodeling
Species: Homo sapiens
Database: Enrichr library Elsevier Pathway Collection
Set type: genes taking part in a curated pathway
Resource: http://www.transgene.ru/disease-pathways/

Genes (24):
ACTB, ACTL6A, BRD8, CBX3, DMAP1, EPC1, EPC2, H2AX, H2AZ2, ING3, ITPR1, KAT2A, KAT5, MAD2L1, MEAF6, MORF4L1, MORF4L2, MRGBP, NPAT, RUVBL1, RUVBL2, TRRAP, VPS72, YEATS4
